Organism: Caenorhabditis elegans
Source: WormEnrichr library Coexpression Predicted GO Molecular Function 2018
Set type: genes predicted for the term from their co-expression with genes already linked to it

Genes (199):
abhd-5.2, abt-1, abt-5, acdh-8, acl-13, alh-2, anp-1, ant-1.3, ant-1.4, B0207.7, B0218.5, B0524.2, best-11, best-12, best-25, best-26, best-6, bre-3, C03C10.2, C05C12.1, C06A8.6, C08F8.6, C09B9.85, C09D4.3, C10G11.8,
C14A4.13, C14C10.1, C18H7.4, C25A8.5, C26E6.1, C27A7.5, C27D6.11, C27D8.1, C28A5.6, C30F12.2, C33F10.12, C34B2.3, C35E7.10, C49C8.1, C50F4.10, C50H2.7, C52E4.7, C55B7.10, C55C3.4, C55C3.8, C56A3.8, C56G2.5, cas-2, catp-4, cbs-2,
cdc-25.4, cgt-3, clp-3, clp-6, cpb-1, cpb-2, ctl-3, cysl-4, D2024.1, D2045.5, dhhc-12, dhhc-6, dot-1.3, elo-7, elo-8, exl-1, F21F3.2, F22B3.8, F23C8.7, F23C8.8, F25F2.1, F26A1.3, F26A1.4, F26E4.5, F32B4.2,
F33D11.7, F35C11.3, F36H12.9, F37A4.5, F38E1.3, F41G3.5, F53A2.11, F53C3.1, F57B9.8, F59A3.8, F59A6.4, fer-1, fog-3, frk-1, fut-5, gen-1, ggtb-1, glct-6, glna-3, gna-2, gskl-2, H05L14.1, hasp-2, him-3, his-70,
htas-1, K06H7.8, K07A3.3, K09B11.5, K09E4.1, K11C4.1, kin-21, kin-24, kin-26, kin-35, kin-5, klp-17, kmo-2, M05D6.1, M7.7, marc-1, marc-2, mib-1, nape-2, nkb-2, nte-2, obr-2, paf-1, pas-2, pck-3,
R05H5.4, R10D12.10, R11E3.1, R13H9.6, rnh-1.1, scrm-5, scrm-6, scrm-7, scrm-8, spe-10, spe-21, spe-4, spe-41, spe-44, spe-55, spe-6, spe-8, ssp-19, sulp-6, T05A7.6, T05C12.1, T05F1.8, T06C10.3, T09B4.7, T11F8.4,
T15B12.2, T19D12.5, T21G5.1, T25B9.4, T25B9.5, tag-191, tag-314, tag-344, ttbk-2.1, ttbk-2.2, ttbk-8.1, ttbk-8.2, twk-37, ubc-24, uggt-2, W01B6.5, W02B12.12, W03A5.1, W03G9.5, W06F12.3, wht-4, wht-5, wht-6, wht-8, Y106G6D.4,
Y106G6E.1, Y116A8C.24, Y38H8A.4, Y39G8C.2, Y43C5B.2, Y44A6D.5, Y47G6A.13, Y52D5A.2, Y69E1A.3, Y69F12A.1, Y71F9AL.2, Y73B6A.1, Y92H12A.2, ZC581.2, ZC581.7, ZK177.2, ZK354.2, ZK354.6, ZK507.1, ZK507.3, ZK622.1, ZK666.8, ZK945.8, ZK970.8

Gene list: ADP transmembrane transporter activity (GO:0015217)
